Disease: Cronkhite-Canada syndrome
Species: Xenopus tropicalis
Database: Alliance of Genome Resources disease annotations
Description: A stomach disease characterized by gastrointestinal hamartomatous polyposis, alopecia, onychodystrophy, skin hyperpigmentation, and diarrhea.
Identifier: DOID:6225
Synonyms: gastric Cronkhite Canada polyposis; Gastrointestinal Polyposis; Intestinal Polyposis; polyposis, skin pigmentation, alopecia, and fingernail changes
Parent terms: is a intestinal disease; is a stomach disease
Child terms with annotated genes: familial adenomatous polyposis (12); juvenile polyposis syndrome (15); Peutz-Jeghers syndrome (1)
Evidence codes: IEA electronic annotation

Associated genes (1):
- ank3 (ankyrin 3, node of Ranvier (ankyrin G)): implicated via orthology, IEA based on ANK3 (Hsa)

Further genes annotated to more specific terms (27):
- acvr2a (activin A receptor type 2A)
- acvr2b (activin A receptor type 2B)
- apc (adenomatous polyposis coli)
- apc2 (adenomatosis polyposis coli 2)
- axin2 (axin 2)
- bmp2 (bone morphogenetic protein 2)
- bmp4 (bone morphogenetic protein 4)
- bmpr1a (bone morphogenetic protein receptor type 1A)
- bmpr1b (bone morphogenetic protein receptor type 1B)
- csnk1d (casein kinase 1 delta)
- csnk1e (casein kinase 1 epsilon)
- dusp10 (dual specificity phosphatase 10, gene 1)
- dusp10.2 (dual specificity phosphatase 10, gene 2)
- hivep1 (HIVEP zinc finger 1)
- hivep2 (human immunodeficiency virus type I enhancer binding protein 2)
- hivep3 (HIVEP zinc finger 3)
- ihh (indian hedgehog)
- msh3 (mutS homolog 3)
- mutyh (mutY DNA glycosylase)
- nthl1 (nth-like DNA glycosylase 1)
- plcg1 (phospholipase C gamma 1)
- rnf43 (ring finger protein 43)
- smad1 (SMAD family member 1)
- smad10 (SMAD family member 10)
- smad4 (SMAD family member 4)
- smad9 (SMAD family member 9)
- stk11 (serine/threonine kinase 11)
